Organism: Homo sapiens
Source: DisGeNET, all sources
Class: Disease or Syndrome

Score 0.3 or more (1):
- BMPR2 (bone morphogenetic protein receptor type 2)

Score 0.1 to 0.3 (1):
EIF2AK4

Score below 0.1, mostly text-mined (6):
- PAH (phenylalanine hydroxylase)
- ACVRL1 (activin A receptor like type 1)
- ENG (endoglin)
- KCNK3 (potassium two pore domain channel subfamily K member 3)
- TBX4 (T-box transcription factor 4)
- CHDH (choline dehydrogenase)

Disease: PULMONARY VENOOCCLUSIVE DISEASE 1, AUTOSOMAL DOMINANT
UMLS: C3887658
